Organism: Homo sapiens
Source: DisGeNET, all sources
Class: Neoplastic Process

Score below 0.1, mostly text-mined (7):
MAP3K10, MPST, MST1, MYF6, PAX3, TAM, MSTO1

Disease: Fusion-Positive Alveolar Rhabdomyosarcoma
UMLS: C4054912
